Organism: Mus musculus
Source: Alliance of Genome Resources curated wild-type expression (part 2 of 4)
Aspect: anatomical structure
Further genes annotated only to more specific terms: 6378

Genes expressed here, continued:
- Frat1: (TS27, knock-in reporter) PMID:10534617
- Mettl2: (TS22, RNA in situ) PMID:14681479
- Mtmr1: (TS22, RNA in situ) PMID:14681479
- Sptlc3 (serine palmitoyltransferase, long chain base subunit 3): (TS22, RNA in situ) PMID:14681479
- Cth: (TS22, RNA in situ) PMID:14681479
- Mfap5: (TS21, RNA in situ); (TS20, RNA in situ)
- Mak16: (TS20, RNA in situ)
- Foxa2: (TS23, RNA in situ); (TS25, RNA in situ); 3 more
- Apbb1: (TS22, RNA in situ) PMID:14681479
- Gstm7: (TS22, RNA in situ) PMID:14681479; (TS23, RNA in situ) PMID:21267068
- Nuf2: (TS22, RNA in situ) PMID:14681479; (TS20, RNA in situ)
- Plekhh1: (TS27, RNA in situ); (TS23, RNA in situ)
- Bhlhe22: (TS22, RNA in situ) PMID:14681479
- Cntn3: (TS22, RNA in situ) PMID:14681479
- Agpat5: (TS22, RNA in situ) PMID:14681479
- Smpx: (TS22, RNA in situ) PMID:14681479
- Polr1d: (TS22, RNA in situ) PMID:14681479
- Ghrl: (TS22, RNA in situ) PMID:14681479
- Six5: (TS22, RNA in situ) PMID:14681479
- Mgst3: (TS22, RNA in situ) PMID:14681479
- Twf1: (TS22, RNA in situ) PMID:14681479
- Atp1a1: (TS22, RNA in situ) PMID:14681479
- Gpd1: (TS23, RNA in situ); (TS22, RNA in situ) PMID:14681479; 1 more
- Syt11: (TS22, RNA in situ) PMID:14681479
- Lama4: (TS21, RNA in situ)
- 0610005C13Rik: (TS25, RNA in situ); (TS28, RNA in situ); 1 more
- Tgfbi: (TS21, RNA in situ); (TS20, RNA in situ); 2 more
- Bmp7: (TS19, knock-in reporter) PMID:19159697
- Gmpr2: (TS22, RNA in situ) PMID:14681479
- Slc39a4: (TS22, RNA in situ) PMID:14681479
- Abl1: (TS22, RNA in situ) PMID:14681479
- Disp1: (TS23, RNA in situ)
- Krt18: (TS23, RNA in situ) PMID:21267068
- Esco1: (TS22, RNA in situ) PMID:14681479
- Pfkp: (TS22, RNA in situ) PMID:14681479
- Nkain4: (TS22, RNA in situ) PMID:14681479
- Myl9: (TS28, RNA in situ); (TS21, RNA in situ); 1 more
- Col13a1: (TS20, RNA in situ)
- Pld3: (TS22, RNA in situ) PMID:14681479
- Efnb2: (TS23, RNA in situ)
- Prkag2: (TS22, RNA in situ) PMID:14681479
- Acsl1 (acyl-CoA synthetase long-chain family member 1): (TS22, RNA in situ) PMID:14681479
- Grhl2: (TS22, RNA in situ) PMID:14681479; (TS25, RNA in situ); 1 more
- Man1a2: (TS22, RNA in situ) PMID:14681479; (TS21, RNA in situ)
- Prickle1: (TS23, RNA in situ) PMID:21267068
- Pofut2: (TS22, RNA in situ) PMID:14681479
- Dazap1: (TS22, RNA in situ) PMID:14681479
- Gopc: (TS21, RNA in situ); (TS20, RNA in situ)
- Ctnnb1: (TS22, RNA in situ) PMID:14681479; (TS28, RNA in situ)
- Plcd1: (TS22, RNA in situ) PMID:14681479
- B3gat3: (TS22, RNA in situ) PMID:14681479
- Gmpr: (TS22, RNA in situ) PMID:14681479
- Igfbpl1: (TS22, RNA in situ) PMID:14681479
- Clca3a1: (TS23, RNA in situ) PMID:21267068
- Hand1: (TS22, RNA in situ) PMID:14681479; (TS23, RNA in situ)
- Uqcrh: (TS23, RNA in situ) PMID:21267068; (TS22, RNA in situ) PMID:14681479
- Bacc1 (BPTF associated chromatin complex component 1): (TS21, RNA in situ)
- Pkm (pyruvate kinase, muscle): (TS22, RNA in situ) PMID:14681479
- Dnaaf2: (TS20, RNA in situ) PMID:15339983
- Sv2c: (TS22, RNA in situ) PMID:14681479
- Dtymk (deoxythymidylate kinase): (TS22, RNA in situ) PMID:14681479
- Itpa: (TS22, RNA in situ) PMID:14681479
- Art1 (ADP-ribosyltransferase 1): (TS22, RNA in situ) PMID:14681479
- Actg2: (TS25, RNA in situ)
- Pimreg (PICALM interacting mitotic regulator): (TS23, RNA in situ) PMID:21267068
- Rtn2: (TS22, RNA in situ) PMID:14681479
- Nfix: (TS22, RNA in situ) PMID:14681479
- H2-T10: (TS23, RNA in situ) PMID:21267068
- Nsf: (TS22, RNA in situ) PMID:14681479
- Fasn: (TS22, RNA in situ) PMID:14681479
- Gpx6: (TS22, RNA in situ) PMID:14681479
- P4ha1: (TS22, RNA in situ) PMID:14681479; (TS20, RNA in situ)
- Ctnna1: (TS22, RNA in situ) PMID:14681479
- Lrig1: (TS22, RNA in situ) PMID:14681479
- Ugt2b34: (TS22, RNA in situ) PMID:14681479
- Nfrkb: (TS22, RNA in situ) PMID:14681479
- Ndufs2: (TS22, RNA in situ) PMID:14681479
- Smarcd1: (TS20, RNA in situ)
- Acot4 (acyl-CoA thioesterase 4): (TS22, RNA in situ) PMID:14681479
- Mif: (TS25, RNA in situ); (TS22, RNA in situ) PMID:14681479
- Sae1: (TS20, RNA in situ)
- Plk2: (TS22, RNA in situ) PMID:14681479
- Gjb6: (TS23, RNA in situ); (TS27, RNA in situ)
- Melk (maternal embryonic leucine zipper kinase): (TS22, RNA in situ) PMID:14681479; (TS23, RNA in situ) PMID:21267068
- Irx3: (TS22, RNA in situ) PMID:14681479
- Uchl1: (TS22, RNA in situ) PMID:14681479
- Aurkaip1: (TS22, RNA in situ) PMID:14681479
- Calm1: (TS22, RNA in situ) PMID:14681479
- Prnp: (TS28, RNA in situ); (TS23, RNA in situ)
- Hspd1: (TS20, RNA in situ) PMID:15339983
- Otx1: (TS22, RNA in situ) PMID:14681479
- Ncoa6: (TS22, RNA in situ) PMID:14681479
- Efna1: (TS22, RNA in situ) PMID:14681479
- Idh3g: (TS22, RNA in situ) PMID:14681479
- Eva1c (eva-1 homolog C): (TS22, RNA in situ) PMID:14681479
- Esco2: (TS22, RNA in situ) PMID:14681479
- St8sia1: (TS22, RNA in situ) PMID:14681479
- Slc13a3: (TS28, RNA in situ); (TS25, RNA in situ)
- Pla2g10: (TS22, RNA in situ) PMID:14681479
- Dhodh: (TS22, RNA in situ) PMID:14681479
- Son: (TS22, RNA in situ) PMID:14681479
- Mid2 (midline 2): (TS22, RNA in situ) PMID:14681479
- Plk1: (TS22, RNA in situ) PMID:14681479
- Gstm5: (TS23, RNA in situ) PMID:21267068; (TS22, RNA in situ) PMID:14681479
- G3bp1: (TS22, RNA in situ) PMID:14681479
- Ube2g2: (TS22, RNA in situ) PMID:14681479
- Syisl: (TS21, RNA in situ); (TS23, RNA in situ)
- Dpysl3: (TS22, RNA in situ) PMID:14681479
- Btf3l4: (TS22, RNA in situ) PMID:14681479
- Dsg2: (TS23, RNA in situ); (TS21, RNA in situ)
- Ca3: (TS22, RNA in situ) PMID:14681479
- Pak4: (TS22, RNA in situ) PMID:14681479
- Tmeff1: (TS22, RNA in situ) PMID:14681479
- Rgs5: (TS23, RNA in situ); (TS21, RNA in situ); 1 more
- Ctdsp2: (TS23, RNA in situ) PMID:21267068
- Hoxc9: (TS17, RT-PCR) PMID:19998061
- Adh5: (TS22, RNA in situ) PMID:14681479
- Slc40a1: (TS23, RNA in situ) PMID:21267068
- Upk3bl: (TS27, RNA in situ); (TS23, RNA in situ)
- Manba: (TS22, RNA in situ) PMID:14681479
- Nos3: (TS22, RNA in situ) PMID:14681479
- Slc27a1: (TS22, RNA in situ) PMID:14681479
- Dhrs3: (TS22, RNA in situ) PMID:14681479
- Slc25a3: (TS22, RNA in situ) PMID:14681479
- Prkci: (TS20, RNA in situ) PMID:16931174
- Nme7: (TS22, RNA in situ) PMID:14681479
- Mylip: (TS22, RNA in situ) PMID:14681479
- Calm3: (TS22, RNA in situ) PMID:14681479
- Ccne2: (TS21, RNA in situ)
- Pcdh9: (TS22, RNA in situ) PMID:14681479
- Hes3: (TS22, RNA in situ) PMID:14681479
- Cbr1: (TS22, RNA in situ) PMID:14681479
- Ppt1: (TS22, RNA in situ) PMID:14681479
- Dkk3: (TS22, RNA in situ) PMID:14681479
- Abcg4 (ATP binding cassette subfamily G member 4): (TS22, RNA in situ) PMID:14681479
- Sars2: (TS22, RNA in situ) PMID:14681479
- Irs4: (TS21, RNA in situ)
- Lrp6: (TS22, RNA in situ) PMID:14681479
- Ptprm: (TS22, RNA in situ) PMID:14681479; (TS23, RNA in situ) PMID:21267068
- Gcsh: (TS22, RNA in situ) PMID:14681479
- Synpo: (TS21, RNA in situ)
- Pik3r3: (TS22, RNA in situ) PMID:14681479
- Dclk2: (TS22, RNA in situ) PMID:14681479
- Kcnk9: (TS21, RNA in situ)
- Ugt1a7c: (TS22, RNA in situ) PMID:14681479
- Pitx1: (TS22, RNA in situ) PMID:14681479
- Rara: (TS22, RNA in situ) PMID:14681479; (TS20, RNA in situ) PMID:15339983; 1 more
- Zfand5: (TS22, RNA in situ) PMID:14681479
- Psmc3: (TS22, RNA in situ) PMID:14681479
- Cdk1: (TS22, RNA in situ) PMID:14681479
- Cndp2: (TS22, RNA in situ) PMID:14681479
- Maz: (TS22, RNA in situ) PMID:14681479
- Pid1: (TS23, RNA in situ); (TS21, RNA in situ)
- Smc2: (TS22, RNA in situ) PMID:14681479
- Pepd: (TS20, RNA in situ)
- Gmds (GDP-mannose 4, 6-dehydratase): (TS22, RNA in situ) PMID:14681479
- Gadd45g: (TS22, RNA in situ) PMID:14681479
- Podxl: (TS22, RNA in situ) PMID:14681479
- Bace2: (TS22, RNA in situ) PMID:14681479
- Nkx2-1: (TS22, RNA in situ) PMID:14681479
- Serpinf1: (TS22, RNA in situ) PMID:14681479; (TS17, immunohistochemistry) PMID:31028961
- Lcor (ligand dependent nuclear receptor corepressor): (TS23, RNA in situ)
- Spcs2: (TS22, RNA in situ) PMID:14681479
- Ndufa5: (TS22, RNA in situ) PMID:14681479
- Map2k1: (TS22, RNA in situ) PMID:14681479
- Nme2: (TS22, RNA in situ) PMID:14681479
- Mtch2: (TS20, RNA in situ)
- Wnt16: (TS28, RNA in situ); (TS25, RNA in situ)
- Ip6k1: (TS22, RNA in situ) PMID:14681479
- Efna2: (TS22, RNA in situ) PMID:14681479
- Acaa2: (TS22, RNA in situ) PMID:14681479
- Abcf2: (TS22, RNA in situ) PMID:14681479
- Ca12: (TS22, RNA in situ) PMID:14681479
- Cdipt: (TS22, RNA in situ) PMID:14681479
- Lypla2: (TS22, RNA in situ) PMID:14681479
- Ccnl2: (TS22, RNA in situ) PMID:14681479
- Ncam2: (TS22, RNA in situ) PMID:14681479
- Ube3b: (TS22, RNA in situ) PMID:14681479
- Gfra1: (TS21, RNA in situ)
- Prpf19: (TS20, RNA in situ)
- Ddx21: (TS20, RNA in situ)
- Tgfbr1 (transforming growth factor, beta receptor I): (TS22, RNA in situ) PMID:14681479; (TS21, RNA in situ)
- Ak3: (TS22, RNA in situ) PMID:14681479
- Gars1: (TS22, RNA in situ) PMID:14681479
- Got2: (TS22, RNA in situ) PMID:14681479
- Tle3: (TS22, RNA in situ) PMID:14681479
- Smim11 (small integral membrane protein 11): (TS22, RNA in situ) PMID:14681479
- Gusb: (TS22, RNA in situ) PMID:14681479
- H2-T22: (TS23, RNA in situ) PMID:21267068
- Gpx3: (TS22, RNA in situ) PMID:14681479
- Ezr: (TS22, RNA in situ) PMID:14681479; (TS23, RNA in situ) PMID:21267068
- Cdh17: (TS23, RNA in situ)
- Dctd: (TS22, RNA in situ) PMID:14681479
- D130062J21Rik: (TS20, RNA in situ)
- Hpgds: (TS22, RNA in situ) PMID:14681479
- Ctsl: (TS22, RNA in situ) PMID:14681479
- Fbn1: (TS21, RNA in situ)
- Trib2: (TS22, RNA in situ) PMID:14681479
- Ca4: (TS22, RNA in situ) PMID:14681479
- Tnnc2: (TS27, RNA in situ); (TS23, RNA in situ)
- Cyp3a11: (TS22, RNA in situ) PMID:14681479
- Stk26 (serine/threonine kinase 26): (TS22, RNA in situ) PMID:14681479
- Lhx1os: (TS20, RNA in situ)
- Myom1: (TS22, RNA in situ) PMID:14681479
- Gpr88: (TS22, RNA in situ) PMID:14681479
- Ndufab1: (TS22, RNA in situ) PMID:14681479
- Cd81: (TS22, RNA in situ) PMID:14681479
- Foxf1: (TS25, RNA in situ); (TS22, RNA in situ) PMID:14681479
- Gsdmc: (TS23, RNA in situ)
- Lcat: (TS22, RNA in situ) PMID:14681479
- Drd1 (dopamine receptor D1): (TS22, RNA in situ) PMID:14681479
- Drg1 (developmentally regulated GTP binding protein 1): (TS22, RNA in situ) PMID:14681479
- Folr1: (TS22, RNA in situ) PMID:14681479
- Crabp1: (TS25, RNA in situ); (TS22, RNA in situ) PMID:14681479
- Psph: (TS22, RNA in situ) PMID:14681479
- Hk2: (TS22, RNA in situ) PMID:14681479
- Clp1: (TS20, RNA in situ)
- Mcm5: (TS22, RNA in situ) PMID:14681479
- Tbk1: (TS22, RNA in situ) PMID:14681479
- Txnrd1: (TS22, RNA in situ) PMID:14681479
- Uck2: (TS22, RNA in situ) PMID:14681479
- Macroh2a1 (macroH2A.1 histone): (TS22, RNA in situ) PMID:14681479
- Acaa1b: (TS23, RNA in situ); (TS28, RNA in situ)
- Acadm: (TS22, RNA in situ) PMID:14681479
- Pgcka1: (TS27, RNA in situ)
- Lipg: (TS22, RNA in situ) PMID:14681479
- Nipsnap3b: (TS20, RNA in situ)
- Acot2: (TS22, RNA in situ) PMID:14681479
- Ppat: (TS22, RNA in situ) PMID:14681479
- Pou3f3: (TS23, RNA in situ); (TS22, RNA in situ) PMID:14681479
- Grb7: (TS23, RNA in situ) PMID:21267068
- Pamr1: (TS23, RNA in situ) PMID:21267068
- Epha3: (TS22, RNA in situ) PMID:14681479
- Pde8b: (TS22, RNA in situ) PMID:14681479
- Sat1: (TS22, RNA in situ) PMID:14681479
- Chrd: (TS22, RNA in situ) PMID:14681479
- CJ186046Rik: (TS23, RNA in situ)
- Prkca: (TS22, RNA in situ) PMID:14681479
- Cdk11b: (TS22, RNA in situ) PMID:14681479
- Riok2: (TS20, RNA in situ)
- Ewsr1: (TS17, RT-PCR) PMID:19998061
- Birc5: (TS22, RNA in situ) PMID:14681479
- Dusp16: (TS22, RNA in situ) PMID:14681479
- Ca15: (TS22, RNA in situ) PMID:14681479
- Sox18: (TS23, RNA in situ)
- Acy3: (TS22, RNA in situ) PMID:14681479
- Smad7: (TS20, RNA in situ)
- Ebf1: (TS22, RNA in situ) PMID:14681479
- Bckdha (branched chain ketoacid dehydrogenase E1, alpha polypeptide): (TS22, RNA in situ) PMID:14681479
- Gad2: (TS22, RNA in situ) PMID:14681479
- Slc60a2a (solute carrier family 60 member 2A): (TS23, RNA in situ); (TS28, RNA in situ)
- Apoe: (TS22, RNA in situ) PMID:14681479
- Dicer1: (TS22, RNA in situ) PMID:14681479
- Pcx: (TS22, RNA in situ) PMID:14681479
- Htra1 (HtrA serine peptidase 1): (TS21, RNA in situ)
- Sult1d1: (TS23, RNA in situ)
- Sphk2: (TS22, RNA in situ) PMID:14681479
- Stk25: (TS22, RNA in situ) PMID:14681479
- Hsd11b2: (TS22, RNA in situ) PMID:14681479
- Foxm1: (TS22, RNA in situ) PMID:14681479
- Ddt: (TS21, RNA in situ)
- Akr1c6: (TS22, RNA in situ) PMID:14681479
- Nabp1: (TS23, RNA in situ)
- Unc5cl: (TS21, RNA in situ); (TS23, RNA in situ)
- Dusp7: (TS22, RNA in situ) PMID:14681479
- Lias: (TS22, RNA in situ) PMID:14681479
- Cyp26a1: (TS22, RNA in situ) PMID:14681479
- Cpt1c: (TS22, RNA in situ) PMID:14681479
- Rspo4: (TS28, RNA in situ); (TS25, RNA in situ)
- Cox5b: (TS22, RNA in situ) PMID:14681479
- Alx3: (TS22, RNA in situ) PMID:14681479
- Haus6: (TS22, RNA in situ) PMID:14681479
- Gemin2 (gem nuclear organelle associated protein 2): (TS17, RT-PCR) PMID:19998061
- Rxra: (TS19, RNA in situ) PMID:29093497
- Sox9: (TS22, RNA in situ) PMID:14681479
- Irx1: (TS22, RNA in situ) PMID:14681479; (TS23, RNA in situ)
- Penk: (TS22, RNA in situ) PMID:14681479
- Minpp1: (TS22, RNA in situ) PMID:14681479
- Chdh: (TS22, RNA in situ) PMID:14681479
- Gsdmc4: (TS23, RNA in situ); (TS21, RNA in situ)
- Isl1: (TS22, RNA in situ) PMID:14681479
- Cox7c: (TS22, RNA in situ) PMID:14681479
- Gucy1b1: (TS22, RNA in situ) PMID:14681479
- Uncx: (TS22, RNA in situ) PMID:14681479
- Hipk2 (homeodomain interacting protein kinase 2): (TS22, RNA in situ) PMID:14681479
- G6pd2: (TS22, RNA in situ) PMID:14681479
- Htr4: (TS23, RNA in situ)
- Fgf9: (TS25, RNA in situ); (TS22, RNA in situ) PMID:14681479
- Ddost: (TS22, RNA in situ) PMID:14681479
- Nr1d2: (TS22, RNA in situ) PMID:14681479
- Erh: (TS22, RNA in situ) PMID:14681479
- Zhx3: (TS22, RNA in situ) PMID:14681479
- Scg2: (TS22, RNA in situ) PMID:14681479
- 4921509J17Rik: (TS23, RNA in situ)
- Emx2: (TS23, RNA in situ)
- Cemip2: (TS22, RNA in situ) PMID:14681479
- Hyal3: (TS22, RNA in situ) PMID:14681479
- Klhl4: (TS21, RNA in situ)
- Dtx1: (TS22, RNA in situ) PMID:14681479
- Ptprf (protein tyrosine phosphatase receptor type F): (TS22, RNA in situ) PMID:9784606
- Inpp4a: (TS22, RNA in situ) PMID:14681479
- Sar1a (secretion associated Ras related GTPase 1A): (TS23, RNA in situ) PMID:21267068
- Fzd6: (TS19, RNA in situ) PMID:18364260; (TS22, RNA in situ) PMID:14681479
- Mecom: (TS22, RNA in situ) PMID:14681479
- Itih5: (TS21, RNA in situ)
- Rars1: (TS22, RNA in situ) PMID:14681479
- Mdh1: (TS22, RNA in situ) PMID:14681479
- Hsd3b9: (TS22, RNA in situ) PMID:14681479
- Dpyd: (TS22, RNA in situ) PMID:14681479
- Plcz1: (TS22, RNA in situ) PMID:14681479
- Ext1: (TS22, RNA in situ) PMID:14681479
- Cyp7b1 (cytochrome P450, family 7, subfamily b, polypeptide 1): (TS22, RNA in situ) PMID:14681479
- P3h4: (TS22, RNA in situ) PMID:14681479
- Nudt21: (TS22, RNA in situ) PMID:14681479
- Vip: (TS21, RNA in situ)
- Dars2: (TS22, RNA in situ) PMID:14681479
- Adcy7 (adenylate cyclase 7): (TS22, RNA in situ) PMID:14681479
- Asns: (TS22, RNA in situ) PMID:14681479
- Gas5: (TS22, RNA in situ) PMID:14681479
- Tab2: (TS22, RNA in situ) PMID:14681479
- Aspn: (TS20, RNA in situ)
- Wars1: (TS22, RNA in situ) PMID:14681479
- Sema5a: (TS22, RNA in situ) PMID:14681479; (TS21, RNA in situ); 1 more
- Mmp15: (TS22, RNA in situ) PMID:14681479
- Cdk5r1: (TS22, RNA in situ) PMID:14681479
- Rac1: (TS25, RNA in situ)
- Btd: (TS22, RNA in situ) PMID:14681479
- Rcn1: (TS23, RNA in situ) PMID:21267068
- Crym: (TS27, RNA in situ); (TS28, RNA in situ); 2 more
- Pde9a: (TS22, RNA in situ) PMID:14681479
- Tmem147: (TS21, RNA in situ)
- Ggt1: (TS22, RNA in situ) PMID:14681479
- Ppp1r3c: (TS21, RNA in situ); (TS23, RNA in situ)
- Plau: (TS22, RNA in situ) PMID:14681479
- Itga6: (TS25, RNA in situ)
- Atp5mg: (TS22, RNA in situ) PMID:14681479
- Nr2f1: (TS19, RNA in situ) PMID:7947324
- Aars1: (TS22, RNA in situ) PMID:14681479
- Me2: (TS22, RNA in situ) PMID:14681479; (TS23, RNA in situ)
- Myb: (TS22, RNA in situ) PMID:14681479
- Nnt: (TS22, RNA in situ) PMID:14681479
- Gcat: (TS22, RNA in situ) PMID:14681479
- Cdh11: (TS23, RNA in situ); (TS22, RNA in situ) PMID:14681479; 3 more
- Wars2 (tryptophanyl tRNA synthetase 2 (mitochondrial)): (TS22, RNA in situ) PMID:14681479
- Gpsm3: (TS23, RNA in situ)
- Ror2 (receptor tyrosine kinase-like orphan receptor 2): (TS25, RNA in situ)
- Coxfa4 (cytochrome c oxidase associated subunit FA4): (TS22, RNA in situ) PMID:14681479
- Dpep1: (TS23, RNA in situ)
- Ecrg4: (TS27, RNA in situ); (TS23, RNA in situ)
- Cdk5: (TS22, RNA in situ) PMID:14681479
- Lta4h: (TS22, RNA in situ) PMID:14681479
- Egr1: (TS21, RNA in situ); (TS23, RNA in situ)
- Optn: (TS22, RNA in situ) PMID:14681479
- Cdc14a: (TS22, RNA in situ) PMID:14681479
- Txnip: (TS22, RNA in situ) PMID:14681479
- Hsf2bp (heat shock transcription factor 2 binding protein): (TS22, RNA in situ) PMID:14681479
- Pfkfb2: (TS22, RNA in situ) PMID:14681479
- Nphp1: (TS21, RNA in situ)
- Sema3c: (TS22, RNA in situ) PMID:14681479; (TS25, RNA in situ)
- Map1b: (TS21, RNA in situ)
- Aurkb: (TS22, RNA in situ) PMID:14681479
- Col3a1: (TS21, RNA in situ); (TS23, RNA in situ); 1 more
- Cyp4a10: (TS23, RNA in situ)
- Hsd17b10: (TS22, RNA in situ) PMID:14681479
- Slc16a6: (TS22, RNA in situ) PMID:14681479
- Mcm7 (minichromosome maintenance complex component 7): (TS22, RNA in situ) PMID:14681479
- Sall1: (TS23, RNA in situ)
- Itgb7: (TS20, RNA in situ)
- Kif11: (TS22, RNA in situ) PMID:14681479
- Tcp1: (TS20, RNA in situ)
- Hs6st2: (TS23, RNA in situ); (TS27, RNA in situ)
- Slc12a9: (TS22, RNA in situ) PMID:14681479
- Bckdhb: (TS22, RNA in situ) PMID:14681479
- Atrx: (TS22, RNA in situ) PMID:14681479
- Slc25a31: (TS22, RNA in situ) PMID:14681479
- Islr2: (TS21, RNA in situ); (TS22, RNA in situ) PMID:14681479
- Lilrb4a: (TS23, RNA in situ); (TS28, RNA in situ)
- Fgfr2: (TS17, RNA in situ) PMID:15843416; (TS22, RNA in situ) PMID:14681479
- Polr3e: (TS22, RNA in situ) PMID:14681479
- Adamts5: (TS20, RNA in situ); (TS22, RNA in situ) PMID:14681479
- Mboat7 (membrane bound O-acyltransferase domain containing 7): (TS22, RNA in situ) PMID:14681479
- Psap: (TS22, RNA in situ) PMID:14681479
- Calcb: (TS22, RNA in situ) PMID:14681479; (TS21, RNA in situ)
- Slc22a6: (TS28, RNA in situ); (TS23, RNA in situ)
- St6galnac4: (TS22, RNA in situ) PMID:14681479
- Smu1: (TS20, RNA in situ)
- Lix1: (TS22, RNA in situ) PMID:14681479; (TS23, RNA in situ)
- Slc23a1: (TS22, RNA in situ) PMID:14681479; (TS23, RNA in situ); 1 more
- Slc38a7: (TS22, RNA in situ) PMID:14681479
- Fzd1: (TS22, RNA in situ) PMID:14681479
- Gm20186: (TS22, RNA in situ) PMID:14681479
- Etv4: (TS23, RNA in situ)
- Slc25a13: (TS20, RNA in situ)
- Tspan12: (TS23, RNA in situ); (TS27, RNA in situ); 1 more
- Mthfd2: (TS22, RNA in situ) PMID:14681479
- Acot1: (TS22, RNA in situ) PMID:14681479
- Pole4: (TS22, RNA in situ) PMID:14681479
- Fzd3: (TS22, RNA in situ) PMID:14681479
- Otp: (TS22, RNA in situ) PMID:14681479
- Phox2a: (TS22, RNA in situ) PMID:14681479
- Cstb: (TS22, RNA in situ) PMID:14681479
- Trp53: (TS20, RNA in situ) PMID:15339983
- Hagh: (TS22, RNA in situ) PMID:14681479
- Tmpo: (TS22, RNA in situ) PMID:14681479
- Pdha1: (TS22, RNA in situ) PMID:14681479
- Suclg2: (TS22, RNA in situ) PMID:14681479
- Dtd1: (TS22, RNA in situ) PMID:14681479
- Pycr1: (TS22, RNA in situ) PMID:14681479
- Slc35b4: (TS22, RNA in situ) PMID:14681479; (TS23, RNA in situ) PMID:21267068
- Syne2: (TS23, RNA in situ) PMID:21267068; (TS22, RNA in situ) PMID:14681479
- Rec8: (TS22, RNA in situ) PMID:14681479
- Lhx8 (LIM homeobox protein 8): (TS22, RNA in situ) PMID:14681479
- Cyp26b1 (cytochrome P450, family 26, subfamily b, polypeptide 1): (TS22, RNA in situ) PMID:14681479
- Cpxm1: (TS22, RNA in situ) PMID:14681479
- Cntn1: (TS22, RNA in situ) PMID:14681479
- Atp7b: (TS22, RNA in situ) PMID:14681479
- Ccnd1: (TS28, RNA in situ); (TS23, RNA in situ)
- Bdp1: (TS22, RNA in situ) PMID:14681479
- Esrra: (TS23, RNA in situ); (TS21, RNA in situ) PMID:9256346
- Akr1d1: (TS22, RNA in situ) PMID:14681479
- Ptp4a2: (TS20, RNA in situ)
- Fgfr1: (TS22, RNA in situ) PMID:14681479; (TS20, RNA in situ) PMID:1321062
- Ogdh (oxoglutarate (alpha-ketoglutarate) dehydrogenase (lipoamide)): (TS22, RNA in situ) PMID:14681479
- Polr1c: (TS22, RNA in situ) PMID:14681479
- Pkia: (TS22, RNA in situ) PMID:14681479
- Ntm: (TS22, RNA in situ) PMID:14681479
- Tfb2m: (TS23, RNA in situ) PMID:21267068
- Nfia: (TS22, RNA in situ) PMID:14681479; (TS21, RNA in situ)
- Arg2: (TS22, RNA in situ) PMID:14681479
- Ndufa6: (TS22, RNA in situ) PMID:14681479
- Me3: (TS22, RNA in situ) PMID:14681479
- Atp6v0a4: (TS22, RNA in situ) PMID:14681479
- Ret: (TS21, RNA in situ); (TS21, RNA in situ) PMID:12759189; 1 more
- Dgkb: (TS22, RNA in situ) PMID:14681479
- Plcg1 (phospholipase C, gamma 1): (TS22, RNA in situ) PMID:14681479
- Wnk1 (WNK lysine deficient protein kinase 1): (TS22, RNA in situ) PMID:14681479
- Sigirr: (TS23, RNA in situ)
- Dnmt3l: (TS22, RNA in situ) PMID:14681479
- Cd38: (TS22, RNA in situ) PMID:14681479
- Acox1: (TS22, RNA in situ) PMID:14681479
- Jam2: (TS22, RNA in situ) PMID:14681479
- Hoxa11: (TS21, immunohistochemistry) PMID:11493536
- Kif5b: (TS22, RNA in situ) PMID:14681479
- Ncf1: (TS22, RNA in situ) PMID:14681479
- Il10rb: (TS22, RNA in situ) PMID:14681479
- Glul: (TS22, RNA in situ) PMID:14681479
- Dnm3os: (TS23, RNA in situ); (TS21, RNA in situ)
- Gsta13 (glutathione S-transferase alpha 13): (TS22, RNA in situ) PMID:14681479
- Th: (TS22, RNA in situ) PMID:14681479
- Foxl1: (TS22, RNA in situ) PMID:14681479
- Nfib: (TS23, RNA in situ)
- Ndufs4 (NADH:ubiquinone oxidoreductase core subunit S4): (TS22, RNA in situ) PMID:14681479
- Nedd9 (neural precursor cell expressed, developmentally down-regulated gene 9): (TS20, RNA in situ) PMID:18282814
- Usp39 (ubiquitin specific peptidase 39): (TS20, RNA in situ)
- Rnf149: (TS22, RNA in situ) PMID:14681479
- Fpgs: (TS22, RNA in situ) PMID:14681479
- Lmcd1: (TS21, RNA in situ)
- Tacr1: (TS22, RNA in situ) PMID:14681479
- Slc1a5: (TS22, RNA in situ) PMID:14681479
- Grhpr: (TS22, RNA in situ) PMID:14681479
- Tgtp1: (TS22, RNA in situ) PMID:14681479
- Eci2: (TS22, RNA in situ) PMID:14681479
- Mgat5 (mannoside acetylglucosaminyltransferase 5): (TS22, RNA in situ) PMID:14681479
- Uqcrc2 (ubiquinol cytochrome c reductase core protein 2): (TS22, RNA in situ) PMID:14681479
- Cda: (TS22, RNA in situ) PMID:14681479
- Tomm70a: (TS22, RNA in situ) PMID:14681479
- Smpd3: (TS22, RNA in situ) PMID:14681479
- Tcf4: (TS22, RNA in situ) PMID:14681479
- Sel1l: (TS21, RNA in situ)
- Acsl5: (TS22, RNA in situ) PMID:14681479
- Fkbp3: (TS22, RNA in situ) PMID:14681479
- Ppa1 (pyrophosphatase (inorganic) 1): (TS22, RNA in situ) PMID:14681479
- Pik3r1: (TS22, RNA in situ) PMID:14681479
- Oat: (TS22, RNA in situ) PMID:14681479
- Msto1: (TS22, RNA in situ) PMID:14681479
- Siah1b: (TS22, RNA in situ) PMID:14681479
- Tesk2 (testis-specific kinase 2): (TS22, RNA in situ) PMID:14681479
- Vgll3: (TS21, RNA in situ)
- Itga3 (integrin alpha 3): (TS22, RNA in situ) PMID:14681479; (TS25, RNA in situ)
- Tgtp2: (TS22, RNA in situ) PMID:14681479
- Tbc1d8: (TS23, RNA in situ) PMID:21267068
- Arhgap11a: (TS22, RNA in situ) PMID:14681479
- Myct1: (TS21, RNA in situ)
- Pde6d: (TS22, RNA in situ) PMID:14681479
- Dab1: (TS22, RNA in situ) PMID:14681479
- Aldh4a1: (TS22, RNA in situ) PMID:14681479
- Kars1: (TS22, RNA in situ) PMID:14681479
- Nfe2l2: (TS22, RNA in situ) PMID:14681479
- Skida1: (TS23, RNA in situ) PMID:21267068
- Anpep: (TS22, RNA in situ) PMID:14681479
- Ace2: (TS21, RNA in situ)
- Glt28d2: (TS23, RNA in situ); (TS27, RNA in situ)
- Meg3: (TS21, RNA in situ); (TS20, RNA in situ)
- Ptgs1: (TS22, RNA in situ) PMID:14681479
- Kremen1: (TS22, RNA in situ) PMID:14681479; (TS25, RNA in situ)
- Eral1: (TS23, RNA in situ)
- Chsy1: (TS22, RNA in situ) PMID:14681479
- C1qtnf3: (TS23, RNA in situ)
- Rdh13: (TS22, RNA in situ) PMID:14681479
- Ftcd: (TS22, RNA in situ) PMID:14681479
- Ptk2: (TS25, RNA in situ)
- Prdx1 (peroxiredoxin 1): (TS22, RNA in situ) PMID:14681479
- Fgf20: (TS23, RNA in situ)
- Ints10: (TS20, RNA in situ)
- Smpd1: (TS22, RNA in situ) PMID:14681479
- Ptges: (TS22, RNA in situ) PMID:14681479
- Cdh16: (TS23, RNA in situ) PMID:21267068
- Rars2: (TS22, RNA in situ) PMID:14681479
- Cryzl1: (TS22, RNA in situ) PMID:14681479
- Ndufa2: (TS22, RNA in situ) PMID:14681479
- Ca14: (TS22, RNA in situ) PMID:14681479
- Apobec3: (TS22, RNA in situ) PMID:14681479
- Gucy1a2: (TS22, RNA in situ) PMID:14681479
- 9230110F11Rik (RIKEN cDNA 9230110F11 gene): (TS21, RNA in situ); (TS23, RNA in situ)
- Kmt2e: (TS22, RNA in situ) PMID:14681479; (TS23, RNA in situ)
- Ugdh: (TS22, RNA in situ) PMID:14681479
- Ddx3x: (TS22, RNA in situ) PMID:14681479
- Impdh2: (TS22, RNA in situ) PMID:14681479
- Ehmt2: (TS22, RNA in situ) PMID:14681479
- Sfrp1: (TS23, RNA in situ); (TS22, RNA in situ) PMID:14681479
- Hkdc1: (TS22, RNA in situ) PMID:14681479
- Rnf11: (TS22, RNA in situ) PMID:14681479
- Alg8: (TS22, RNA in situ) PMID:14681479
- Dnmt1: (TS26, RNA in situ); (TS25, RNA in situ); 6 more
- Tenm2: (TS22, RNA in situ) PMID:14681479
- Anxa5: (TS23, RNA in situ) PMID:21267068
- Atp5f1c: (TS22, RNA in situ) PMID:14681479
- Cdh19: (TS22, RNA in situ) PMID:14681479
- Echdc2: (TS22, RNA in situ) PMID:14681479
- Rnpc3: (TS23, RNA in situ)
- Ephb2: (TS22, RNA in situ) PMID:14681479; (TS25, RNA in situ); 1 more
- Yars2: (TS22, RNA in situ) PMID:14681479
- Bub1: (TS22, RNA in situ) PMID:14681479
- Fgf8: (TS22, RNA in situ) PMID:14681479
- Pdhb: (TS22, RNA in situ) PMID:14681479
- Myh10: (TS23, RNA in situ) PMID:21267068
- Vezf1: (TS17, RNA in situ) PMID:9986727
- Gata2: (TS22, RNA in situ) PMID:14681479; (TS23, RNA in situ); 1 more
- Slc31a2: (TS22, RNA in situ) PMID:14681479
- Sgpl1: (TS23, RNA in situ) PMID:21267068
- Elovl2: (TS22, RNA in situ) PMID:14681479
- Rnf144b: (TS23, RNA in situ); (TS27, RNA in situ)
- Ap1s3: (TS23, RNA in situ) PMID:21267068
- Chst2: (TS22, RNA in situ) PMID:14681479
- Tle5: (TS22, RNA in situ) PMID:14681479
- Rpn1 (ribophorin I): (TS22, RNA in situ) PMID:14681479
- Wnt10a: (TS25, RNA in situ); (TS22, RNA in situ) PMID:14681479; 1 more
- Smc1a: (TS22, RNA in situ) PMID:14681479
- Gclc: (TS22, RNA in situ) PMID:14681479
- Cdh8: (TS22, RNA in situ) PMID:14681479
- Ocln: (TS22, RNA in situ) PMID:14681479
- Dlx3: (TS22, RNA in situ) PMID:14681479
- Ahcyl1: (TS22, RNA in situ) PMID:14681479
- Pter: (TS28, RNA in situ); (TS23, RNA in situ)
- Comt: (TS22, RNA in situ) PMID:14681479
- Col6a1: (TS20, RNA in situ); (TS22, RNA in situ) PMID:14681479
- Cd99l2: (TS21, RNA in situ)
- Glud1: (TS22, RNA in situ) PMID:14681479
- Cdkn2c (cyclin dependent kinase inhibitor 2C): (TS22, RNA in situ) PMID:14681479
- Tmem255a: (TS21, RNA in situ)
- Col8a2: (TS21, RNA in situ)
- Edaradd: (TS23, RNA in situ)
- Ca10: (TS22, RNA in situ) PMID:14681479
- Syne1: (TS22, RNA in situ) PMID:14681479
- Adh1: (TS22, RNA in situ) PMID:14681479
- Uqcrq: (TS22, RNA in situ) PMID:14681479
- Glrx2: (TS22, RNA in situ) PMID:14681479
- Prr36: (TS27, RNA in situ); (TS23, RNA in situ)
- Nedd4l: (TS23, RNA in situ) PMID:21267068
- Nudc: (TS22, RNA in situ) PMID:14681479
- Chkb: (TS22, RNA in situ) PMID:14681479
- Ar: (TS25, immunohistochemistry) PMID:15371309; (TS22, RNA in situ) PMID:14681479

Structure: urinary system
Identifier: EMAPA:17366
Parent terms: is a organ system; part of genitourinary system
Child terms with annotated genes: ureteric bud (1134); urorectal septum (13); urinary system mesentery (138); metanephros (7588); metanephric mesenchyme (1186); urogenital sinus (3876); ureter (1648); bladder (3570); urachus (3); urethra of male (2304); cloaca (55); nephric duct, metanephric portion (118); renal artery (38); renal vein (12); renal vasculature (1135); urethral plate (53); urethra of female (1286); urethra (3515); renal arterial system (54); renal venous system (30); pelvic ganglion (331); nerve of urethra (14); developing vasculature of urinary system (1140); urinary system mesenchyme (1330); nerve of urinary system (34); urinary system epithelium (682); common nephric duct (13); tailgut (2); bladder-urethra transition zone (10); lower urinary tract (4901)
